t-tubule
Homo sapiens, Harmonizome dataset COMPARTMENTS Curated Protein Localization Evidence Scores

Invagination of the plasma membrane of a muscle cell that extends inward from the cell surface around each myofibril. The ends of T-tubules make contact with the sarcoplasmic reticulum membrane. (Gene Ontology, GO_0030315)

Set type: cellular component
Association: protein-cellular component associations by integrating evidence from manual literature curation
Measurement: association by literature curation

Genes (36):
CACNA1S, SRI, AHNAK, CAPN3, ATP2B4, DYSF, SCN5A, AHNAK2, ANK3, ANK2, SLC8A1, KCNJ11, CAV3, SCN1B, SLC30A1, BIN1, AKAP6, RDX, RYR1, RTN2, KCNJ2, SCN2A, KCNJ3, TGFB3, EZR,
SCN1A, KCNN2, CAMK2D, AQP4, CACNA2D1, EDNRA, ADRA1A, ATP1A2, ATP1A1, CACNB1, CASQ1
